Organism: Rattus norvegicus
Source: Alliance of Genome Resources disease annotations
Evidence codes: IEA electronic annotation

Associated genes (6):
- Timd4 (T-cell immunoglobulin and mucin domain containing 4): marker via orthology, IEA based on TIMD4 (Hsa)
- RT1-Db2 (RT1 class II, locus Db2): implicated via orthology, IEA based on HLA-DRB1 (Hsa)
- RT1-Db1 (RT1 class II, locus Db1): implicated via orthology, IEA based on HLA-DRB1 (Hsa)
- Tlr2 (toll-like receptor 2): marker via orthology, IEA based on TLR2 (Hsa)
- RT1-Bb (RT1 class II, locus Bb): implicated via orthology, IEA based on HLA-DQB1 (Hsa)
- RT1-B (RT1 class II, locus B): implicated via orthology, IEA based on HLA-DQB1 (Hsa)

Disease: alveolar echinococcosis
An echinococcosis that is caused by the larvae of Echinococcus multilocularis affecting the liver as a slow growing, destructive tumor, with abdominal pain, biliary obstruction, and occasionally metastatic lesions into the lungs and brain.
Identifier: DOID:12148
Synonyms: alveolococcosis; multilocular hydatid; small fox tapeworm
Parent terms: is a echinococcosis; is a liver disease; is a lung disease; is a Hepatic Echinococcosis; is a brain disease
